Organism: Pseudomonas aeruginosa PAO1
Source: Gene Ontology annotations
Aspect: cellular component
Evidence codes: IEA electronic annotation

Genes annotated directly (1):
- ffh: part of, IEA

GO term: signal recognition particle
A complex of protein and RNA which facilitates translocation of proteins across membranes.
Identifier: GO:0048500
Parent terms: is a ribonucleoprotein complex; part of cytoplasm
